X-linked female restricted facial dysmorphism-short stature-choanal atresia-intellectual disability ORPHA:480880
Homo sapiens, Enrichr library Orphanet Augmented 2021

Set type: genes associated with a disease
Resource: http://www.orphadata.org/

Genes (101):
- ALMS1 (ALMS1 centrosome and basal body associated protein)
- YTHDC2 (YTH N6-methyladenosine RNA binding protein C2)
- IREB2 (iron responsive element binding protein 2)
- ATG2B (autophagy related 2B)
- SENP6 (SUMO specific peptidase 6)
- VPS13A (vacuolar protein sorting 13 homolog A)
- BIRC6 (baculoviral IAP repeat containing 6)
- PIKFYVE (phosphoinositide kinase, FYVE-type zinc finger containing)
- USP24 (ubiquitin specific peptidase 24)
- UBR5 (ubiquitin protein ligase E3 component n-recognin 5)
- BRWD3 (bromodomain and WD repeat domain containing 3)
- USP9X (ubiquitin specific peptidase 9 X-linked)
- AFF4 (ALF transcription elongation factor 4)
- CAND1 (cullin associated and neddylation dissociated 1)
- PTAR1 (protein prenyltransferase alpha subunit repeat containing 1)
- STRN (striatin)
- AHCTF1 (AT-hook containing transcription factor 1)
- MED13 (mediator complex subunit 13)
- PDS5A (PDS5 cohesin associated factor A)
- TNRC6A (trinucleotide repeat containing adaptor 6A)
- PSME4 (proteasome activator subunit 4)
- CHD8 (chromodomain helicase DNA binding protein 8)
- MATR3 (matrin 3)
- ARFGEF1 (ARF guanine nucleotide exchange factor 1)
- SCAF8 (SR-related CTD associated factor 8)
- UBR1 (ubiquitin protein ligase E3 component n-recognin 1)
- MIB1 (MIB E3 ubiquitin protein ligase 1)
- WAPL (WAPL cohesin release factor)
- QSER1 (glutamine and serine rich 1)
- MYO9A (myosin IXA)
- MED14 (mediator complex subunit 14)
- PPP6R3 (protein phosphatase 6 regulatory subunit 3)
- PCM1 (pericentriolar material 1)
- CLTC (clathrin heavy chain)
- NF1 (neurofibromin 1)
- RLIM (ring finger protein, LIM domain interacting)
- TASOR2 (transcription activation suppressor family member 2)
- MTR (5-methyltetrahydrofolate-homocysteine methyltransferase)
- PANK3 (pantothenate kinase 3)
- ASCC3 (activating signal cointegrator 1 complex subunit 3)
- TASOR (transcription activation suppressor)
- PHIP (PHIP subunit of CUL4-Ring ligase complex)
- RAB3GAP2 (RAB3 GTPase activating non-catalytic protein subunit 2)
- ZMYM2 (zinc finger MYM-type containing 2)
- PARG (poly(ADP-ribose) glycohydrolase)
- BRWD1 (bromodomain and WD repeat domain containing 1)
- RALGAPB (Ral GTPase activating protein non-catalytic subunit beta)
- CLASP1 (cytoplasmic linker associated protein 1)
- ECPAS (Ecm29 proteasome adaptor and scaffold)
- CHD6 (chromodomain helicase DNA binding protein 6)
- ZNF638 (zinc finger protein 638)
- LRBA (LPS responsive beige-like anchor protein)
- HUWE1 (HECT, UBA and WWE domain containing E3 ubiquitin protein ligase 1)
- USP34 (ubiquitin specific peptidase 34)
- OPA1 (OPA1 mitochondrial dynamin like GTPase)
- SMARCA5 (SNF2 related chromatin remodeling ATPase 5)
- HELZ (helicase with zinc finger)
- AQR (aquarius intron-binding spliceosomal factor)
- NUFIP2 (nuclear FMR1 interacting protein 2)
- NHLRC2 (NHL repeat containing 2)
- CNOT1 (CCR4-NOT transcription complex subunit 1)
- UBR4 (ubiquitin protein ligase E3 component n-recognin 4)
- ERCC6L2 (ERCC excision repair 6 like 2)
- DDX3X (DEAD-box helicase 3 X-linked)
- RANBP2 (RAN binding protein 2)
- MACF1 (microtubule actin crosslinking factor 1)
- PIK3C2A (phosphatidylinositol-4-phosphate 3-kinase catalytic subunit type 2 alpha)
- MKLN1 (muskelin 1)
- UGGT1 (UDP-glucose glycoprotein glucosyltransferase 1)
- NUP153 (nucleoporin 153)
- GTF2I (general transcription factor IIi)
- ANKRD17 (ankyrin repeat domain 17)
- SKIC3 (SKI3 subunit of superkiller complex)
- NIPBL (NIPBL cohesin loading factor)
- ARIH1 (ariadne RBR E3 ubiquitin protein ligase 1)
- RC3H2 (ring finger and CCCH-type domains 2)
- ARFGEF2 (ARF guanine nucleotide exchange factor 2)
- PUM1 (pumilio RNA binding family member 1)
- SMARCAD1 (SNF2 related chromatin remodeling ATPase with DExD box 1)
- TAOK1 (TAO kinase 1)
- TNPO1 (transportin 1)
- SMG1 (SMG1 nonsense mediated mRNA decay associated PI3K related kinase)
- RIF1 (replication timing regulatory factor 1)
- DMXL1 (Dmx like 1)
- CEP192 (centrosomal protein 192)
- PHF3 (PHD finger protein 3)
- CEP350 (centrosomal protein 350)
- ZNF644 (zinc finger protein 644)
- TRIP12 (thyroid hormone receptor interactor 12)
- TRAPPC8 (trafficking protein particle complex subunit 8)
- TPR (translocated promoter region, nuclear basket protein)
- PRR14L (proline rich 14 like)
- MDN1 (midasin AAA ATPase 1)
- HECTD1 (HECT domain E3 ubiquitin protein ligase 1)
- ZMYM4 (zinc finger MYM-type containing 4)
- ICE1 (interactor of little elongation complex ELL subunit 1)
- DYNC1H1 (dynein cytoplasmic 1 heavy chain 1)
- BPTF (bromodomain PHD finger transcription factor)
- UBR3 (ubiquitin protein ligase E3 component n-recognin 3)
- SETX (senataxin)
- BLTP1 (bridge-like lipid transfer protein family member 1)
